microRNA set: Dus3l
Species: Mus musculus
Database: miEAA, miRTarBase mature

microRNAs (1):
- mmu-miR-466i-3p
